Organism: Homo sapiens
Source: miEAA, NPInter mature

microRNAs (4):
- hsa-miR-384
- hsa-miR-216a-3p
- hsa-miR-493-5p
- hsa-miR-758-3p

microRNA set: NONHSAG028566
